GO term: cell differentiation involved in embryonic placenta development
Species: Bos taurus
Database: Gene Ontology annotations
Description: The process in which a relatively unspecialized cell acquires specialized features of the embryonic placenta.
Identifier: GO:0060706
Parent terms: is a developmental process involved in reproduction; is a cell differentiation; part of embryonic placenta development
Child terms with annotated genes: trophoblast giant cell differentiation (4)
Aspect: biological process
Evidence codes: IBA biological aspect of ancestor

Genes annotated directly (1):
- GCM1 (glial cells missing transcription factor 1): involved in, IBA

Further genes annotated to more specific terms (4):
E2F7, E2F8, HAND1, PLK4
